Organism: Homo sapiens
Source: miEAA, NPInter mature

microRNAs (8):
- hsa-miR-196a-3p
- hsa-miR-98-5p
- hsa-miR-4500
- hsa-miR-149-3p
- hsa-miR-4458
- hsa-miR-140-3p
- hsa-miR-299-3p
- hsa-miR-196b-3p

microRNA set: SMCR8
